chloride:monoatomic cation symporter activity
Aspergillus nidulans FGSC A4, Gene Ontology annotations

Enables the transfer of a solute or solutes from one side of a membrane to the other according to the reaction: cation(out) + Cl-(out) = cation(in) + Cl-(in).

Identifier: GO:0015377
Parent terms: is a chloride transmembrane transporter activity; is a monoatomic anion:monoatomic cation symporter activity
Child terms with annotated genes: potassium:chloride symporter activity (1)
Aspect: molecular function
Evidence codes: IEA electronic annotation

Genes annotated directly (1):
- ANIA_04478 (putative cation chloride cotransporter): enables, IEA
